MP_ABNORMAL_KIDNEY_PYRAMID_MORPHOLOGY
Mus musculus, MSigDB 2026.2.Mm, Mammalian Phenotype Ontology

any structural anomaly of the conical mass of tissue, containing part of the secreting and collecting tubules, whose base faces the renal cortex

Exact source: MP:0004192

Members (20):
- Agt (angiotensinogen)
- Esrrg (estrogen-related receptor gamma)
- Slc12a1 (solute carrier family 12, member 1)
- Col4a1 (collagen, type IV, alpha 1)
- Prkag2 (protein kinase, AMP-activated, gamma 2 non-catalytic subunit)
- Fstl1 (follistatin-like 1)
- Nfat5 (nuclear factor of activated T cells 5)
- Ren1 (renin 1 structural)
- Mmp17 (matrix metallopeptidase 17)
- Aqp2 (aquaporin 2)
- Id2 (inhibitor of DNA binding 2)
- Mmp14 (matrix metallopeptidase 14 (membrane-inserted))
- Ace (angiotensin I converting enzyme)
- Fgf7 (fibroblast growth factor 7)
- Crim1 (cysteine rich transmembrane BMP regulator 1)
- Cdkn1c (cyclin dependent kinase inhibitor 1C)
- Umod (uromodulin)
- Lepr (leptin receptor)
- Adamts1 (ADAM metallopeptidase with thrombospondin type 1 motif 1)
- Ptgs2 (prostaglandin-endoperoxide synthase 2)
